GO term: glyoxalase III activity
Species: Xenopus tropicalis
Database: Gene Ontology annotations
Description: Catalysis of the reaction: methylglyoxal + H2O = D-lactate.
Identifier: GO:0019172
Synonyms: (R)-lactate hydro-lyase; D-lactate dehydratase
Parent terms: is a hydro-lyase activity
Aspect: molecular function
Evidence codes: IBA biological aspect of ancestor

Genes annotated directly (1):
- gatd1 (glutamine amidotransferase class 1 domain containing 1): enables, IBA
